Gene list: galr1
Species: Homo sapiens
Database: Harmonizome dataset GeneRIF Biological Term Annotations
Description: galanin receptor 1. The neuropeptide galanin elicits a range of biological effects by interaction with specific G-protein-coupled receptors. Galanin receptors are seven-transmembrane proteins shown to activate a variety of intracellular second-messenger pathways. GALR1 inhibits adenylyl cyclase via a G protein of the Gi/Go family. GALR1 is widely expressed in the brain and spinal cord, as well as in peripheral sites such as the small intestine and heart. [provided by RefSeq, Jul 2008] (NCBI Entrez Gene Database, 2587)
Set type: biological term
Association: gene-biological term associations from literature-supported statements describing functions of genes
Measurement: association by literature curation

Genes (5):
- GAL (galanin and GMAP prepropeptide)
- GALR1 (galanin receptor 1)
- GALR2 (galanin receptor 2)
- GALR3 (galanin receptor 3)
- SPX (spexin hormone)
